GO term: toxic metabolite repair
Species: Arabidopsis thaliana
Database: Gene Ontology annotations
Description: A cellular process that, through single- or multi-step enzymatic reactions, repairs toxic endogenous compounds, formed as by-products of primary metabolism, by converting them into useful metabolites.
Identifier: GO:0110052
Parent terms: is a metabolite repair; is a cellular detoxification
Aspect: biological process
Evidence codes: IDA direct assay; IEA electronic annotation; IMP mutant phenotype

Genes annotated directly (3):
- ADK1: involved in, IDA PMID:40840445; IEA
- ADK2 (adenosine kinase 2): involved in, IDA PMID:40840445; IEA
- AT4G04880 (adenosine/AMP deaminase family protein): involved in, IMP PMID:40840445
